Arntl2 (basic helix-loop-helix ARNT like 2)
Mus musculus, TFLink, small-scale evidence

Targets (1):
- Thbd (thrombomodulin): inferred by curator [TRRUST]; PMID 17848551, 29087512
